Organism: Xenopus tropicalis
Source: Alliance of Genome Resources disease annotations
Evidence codes: IEA electronic annotation

Associated genes (14):
- ankrd1 (ankyrin repeat domain 1 (cardiac muscle)): implicated via orthology, IEA based on ANKRD1 (Hsa)
- ar (androgen receptor): implicated via orthology, IEA based on AR (Hsa)
- atp7a (ATPase copper transporting alpha): implicated via orthology, IEA based on CCC2 (Sce)
- atp7b (ATPase, Cu++ transporting, beta polypeptide): implicated via orthology, IEA based on CCC2 (Sce)
- dpp6 (dipeptidyl-peptidase 6): implicated via orthology, IEA based on DPP6 (Hsa)
- gars1 (glycyl-tRNA synthetase 1): implicated via orthology, IEA based on GARS1 (Hsa), GRS1 (Sce)
- gemin2 (gem nuclear organelle associated protein 2): implicated via orthology, IEA based on smi-1 (Cel)
- hexb (hexosaminidase B (beta polypeptide)): implicated via orthology, IEA based on HEXB (Hsa)
- kif5a (kinesin family member 5A): implicated via orthology, IEA based on Khc (Dme)
- kif5b (kinesin family member 5B): implicated via orthology, IEA based on Khc (Dme)
- kif5c (kinesin family member 5C): implicated via orthology, IEA based on Khc (Dme)
- LOC100144954 (uncharacterized LOC100144954): implicated via orthology, IEA based on Smn (Dme), smn-1 (Cel)
- smn1 (survival of motor neuron 1): implicated via orthology, IEA based on SMN1 (Hsa), Smn (Dme), smn-1 (Cel), smn1 (Dre)
- vapb (VAMP (vesicle-associated membrane protein)-associated protein B and C): implicated via orthology, IEA based on VAPB (Hsa)

Further genes annotated to more specific terms (46):
- bicd2l (BICD cargo adaptor 2 like)
- dnajb2 (DnaJ heat shock protein family (Hsp40) member B2)
- trpv4l (transient receptor potential cation channel, subfamily V, member 4 like, gene 1)
- LOC100494817 (transient receptor potential cation channel subfamily V member 4)
- ighmbp2 (immunoglobulin mu DNA binding protein 2)
- sord (sorbitol dehydrogenase)
- bicd1 (BICD cargo adaptor 1)
- dync2h1 (dynein, cytoplasmic 2, heavy chain 1)
- hsp30e (heat shock protein 30E)
- chchd10 (coiled-coil-helix-coiled-coil-helix domain containing 10)
- bscl2 (Berardinelli-Seip congenital lipodystrophy 2 (seipin))
- LOC100489058 (heat shock protein 30C)
- hspb3 (heat shock protein family B (small) member 3)
- trpv4l.3 (transient receptor potential cation channel, subfamily V, member 4 like, gene 3)
- nars1 (asparaginyl-tRNA synthetase 1)
- slc5a7 (solute carrier family 5 (sodium/choline cotransporter), member 7)
- cryaa (crystallin alpha A)
- emilin1 (elastin microfibril interfacer 1)
- coq7 (coenzyme Q7 homolog, ubiquinone)
- gdnf (glial cell derived neurotrophic factor)
- vwa1 (von Willebrand factor A domain containing 1)
- bag3 (BAG cochaperone 3)
- trpv4l.2 (transient receptor potential cation channel, subfamily V, member 4 like, gene 2)
- cryab (crystallin alpha B)
- bicd2 (bicaudal D homolog 2)
- hspb1 (heat shock protein family B (small) member 1)
- app (amyloid beta precursor protein)
- hspb2 (heat shock protein family B (small) member 2)
- chchd2 (coiled-coil-helix-coiled-coil-helix domain-containing 2)
- sptan1 (spectrin, alpha, non-erythrocytic 1)
- trpv4 (transient receptor potential cation channel, subfamily V, member 4)
- plekhg5 (pleckstrin homology and RhoGEF domain containing G5)
- vapa (VAMP associated protein A)
- hsp30d (heat shock protein 30d)
- psmb1 (proteasome subunit beta 1)
- wars1 (tryptophanyl-tRNA synthetase 1)
- sigmar1 (sigma non-opioid intracellular receptor 1)
- reep1 (receptor accessory protein 1)
- hspb8 (heat shock protein family B (small) member 8)
- vps54 (VPS54 GARP complex subunit)
- rtn2 (reticulon 2)
- fbxo38 (F-box protein 38)
- dctn1 (dynactin subunit 1)
- des (desmin, gene 1)
- asah1 (N-acylsphingosine amidohydrolase (acid ceramidase) 1)
- ddx20 (DEAD-box helicase 20)

Disease: spinal muscular atrophy
A motor neuron disease that is a degenerative neuromuscular disease characterized by lower motor neuron degeneration associated with progressive muscle weakness and atrophy.
Identifier: DOID:12377
Synonyms: adult onset spinal muscular atrophy; bulbospinal neuronopathy; distal spinal muscular atrophy; hereditary motor neuronopathies; hereditary motor neuronopathy; myelopathic muscular atrophy
Parent terms: is a motor neuron disease; is a spinal cord disease
Child terms with annotated genes: adult spinal muscular atrophy (1); childhood spinal muscular atrophy (5); Kennedy's disease (4); spinal muscular atrophy with lower extremity predominant (4); spinal muscular atrophy, Jokela type (2); autosomal dominant adult-onset proximal spinal muscular atrophy (2); X-linked distal spinal muscular atrophy 3 (1); autosomal recessive distal hereditary motor neuronopathy (9); autosomal dominant distal hereditary motor neuronopathy (25); neurogenic scapuloperoneal syndrome Kaeser type (1); scapuloperoneal spinal muscular atrophy (5)
